# DDX5

Organism: Homo sapiens
Source: miEAA, NPInter precursor

microRNAs (6):
- hsa-mir-196a-2
- hsa-mir-206
- hsa-mir-29c
- hsa-mir-320a
- hsa-mir-448
- hsa-mir-6838
